# ikappabzeta

Organism: Homo sapiens
Source: Harmonizome dataset GeneRIF Biological Term Annotations
Set type: biological term
Association: gene-biological term associations from literature-supported statements describing functions of genes
Measurement: association by literature curation

Genes (10):
- DEFB4A (defensin beta 4A)
- IFNG (interferon gamma)
- IL17A (interleukin 17A)
- IL18 (interleukin 18)
- IL6 (interleukin 6)
- IRAK1 (interleukin 1 receptor associated kinase 1)
- IRAK4 (interleukin 1 receptor associated kinase 4)
- NFKB1 (nuclear factor kappa B subunit 1)
- NFKBIZ (NFKB inhibitor zeta)
- STAT3 (signal transducer and activator of transcription 3)
